Organism: Homo sapiens
Source: miEAA, miRBase Seed family mature

microRNAs (1):
- hsa-miR-6505-3p

microRNA set: GACUUCU
